Disease: autosomal dominant nonsyndromic deafness 79
Species: Homo sapiens
Database: Alliance of Genome Resources disease annotations
Description: An autosomal dominant nonsyndromic deafness that has material basis in heterozygous mutation in the SCD5 gene on chromosome 4q21.22.
Identifier: DOID:0112160
Synonyms: autosomal dominant deafness 79; DFNA79; HEARING LOSS, AUTOSOMAL DOMINANT 79
Parent terms: is a autosomal dominant nonsyndromic deafness
Evidence codes: IAGP association of genotype and phenotype

Associated genes (1):
- SCD5 (stearoyl-CoA desaturase 5): implicated, IAGP
